GO term: L-ascorbic acid transmembrane transport
Species: Bos taurus
Database: Gene Ontology annotations
Description: The process in which L-ascorbic acid is transported across a lipid bilayer, from one side of a membrane to the other. L-ascorbate, (2R)-2-[(1S)-1,2-dihydroxyethyl]-4-hydroxy-5-oxo-2,5-dihydrofuran-3-olate, is vitamin C and has co-factor and anti-oxidant activities in many species.
Identifier: GO:0015882
Synonyms: L-ascorbate transport; vitamin C transport
Parent terms: is a monosaccharide transmembrane transport; is a vitamin transmembrane transport; is a carboxylic acid transmembrane transport
Aspect: biological process
Evidence codes: IBA biological aspect of ancestor; IEA electronic annotation

Genes annotated directly (1):
- SLC23A2 (solute carrier family 23 member 2): involved in, IBA; IEA
